autosomal recessive limb-girdle muscular dystrophy type 2L
Xenopus laevis, Alliance of Genome Resources disease annotations

An autosomal recessive limb-girdle muscular dystrophy that has material basis in homozygous or compound heterozygous mutation in the ANO5 gene on chromosome 11p14.

Identifier: DOID:0110284
Synonyms: anoctaminopathy; LGMD2L; limb-girdle muscular dystrophy type 2L
Parent terms: is a autosomal recessive limb-girdle muscular dystrophy
Evidence codes: IEA electronic annotation

Associated genes (3):
- ano5.S (anoctamin 5 S homeolog): implicated via orthology, IEA based on ANO5 (Hsa)
- ano5.L (anoctamin 5 L homeolog): implicated via orthology, IEA based on ANO5 (Hsa)
- fktn.S (fukutin S homeolog): implicated via orthology, IEA based on FKTN (Hsa)
